Organism: Rattus norvegicus
Source: Rat Genome Database disease ontology annotations
Evidence codes: ISO sequence orthology

Genes annotated directly (3):
- Cd274 (CD274 molecule): treatment, ISO PMID:29058791
- Mbl2 (mannose binding lectin 2): susceptibility, ISO PMID:21592999
- Pdcd1 (programmed cell death 1): treatment, ISO PMID:29058791

Disease: cryptococcal meningitis
A fungal meningitis that has material basis in Crypococcus fungal infection.
Identifier: DOID:0080159
Synonyms: cerebral cryptococcoses; Cerebral Cryptococcosis; Cryptococcal Meningitides; Granulomous Cerebral Cryptococcoses; Granulomous Cerebral Cryptococcosis; Toruloma
Parent terms: is a fungal meningitis; is a cryptococcosis
